Organism: Homo sapiens
Source: Gene Ontology annotations
Aspect: biological process
Evidence codes: IMP mutant phenotype; TAS traceable author statement

Genes annotated directly (2):
- PXYLP1 (2-phosphoxylose phosphatase 1): involved in, TAS
- SLC2A10 (solute carrier family 2 member 10): acts upstream of or within, IMP (occurs in vascular associated smooth muscle cell; has input DCN) PMID:16550171

Further genes annotated to more specific terms (2):
CTNNB1, TCF7L2

GO term: positive regulation of proteoglycan biosynthetic process
Any process that activates or increases the frequency, rate or extent of the chemical reactions and pathways resulting in the formation of proteoglycans, any glycoprotein in which the carbohydrate units are glycosaminoglycans.
Identifier: GO:1902730
Synonyms: positive regulation of proteoglycan anabolism; positive regulation of proteoglycan biosynthesis; positive regulation of proteoglycan formation; positive regulation of proteoglycan synthesis; up regulation of proteoglycan anabolism; up regulation of proteoglycan biosynthesis
Parent terms: is a positive regulation of glycoprotein biosynthetic process
Regulates: positively regulates proteoglycan biosynthetic process
Child terms with annotated genes: positive regulation of heparan sulfate proteoglycan biosynthetic process (3)
